WM1552C
Homo sapiens, Harmonizome dataset Sanger Dependency Map Cancer Cell Line Proteomics

cell line derived from Melanoma Tumour (Cell Model Passports, SIDM00976)

Link: https://cellmodelpassports.sanger.ac.uk/passports/SIDM00976
Set type: cell line
Association: gene-cell line associations by differential expression of genes across cell lines
Measurement: protein expression by mass spectrometry

Higher abundance (97):
- TTN (titin)
- CLMN (calmin)
- CDKAL1 (CDKAL1 threonylcarbamoyladenosine tRNA methylthiotransferase)
- AHR (aryl hydrocarbon receptor)
- AURKB (aurora kinase B)
- DDX49 (DEAD-box helicase 49)
- DDX24 (DEAD-box helicase 24)
- NUP153 (nucleoporin 153)
- PARVB (parvin beta)
- PAF1 (PAF1 component of Paf1/RNA polymerase II complex)
- RAB9A (RAB9A, member RAS oncogene family)
- BET1 (Bet1 golgi vesicular membrane trafficking protein)
- RASA1 (RAS p21 protein activator 1)
- JUND (JunD proto-oncogene, AP-1 transcription factor subunit)
- TPR (translocated promoter region, nuclear basket protein)
- STARD3NL (STARD3 N-terminal like)
- SLC25A22 (solute carrier family 25 member 22)
- BPHL (biphenyl hydrolase like)
- DNTTIP1 (deoxynucleotidyltransferase terminal interacting protein 1)
- ANPEP (alanyl aminopeptidase, membrane)
- CCSER2 (coiled-coil serine rich protein 2)
- CD109 (CD109 molecule)
- RBMS1 (RNA binding motif single stranded interacting protein 1)
- NPC1 (NPC intracellular cholesterol transporter 1)
- SYNE3 (spectrin repeat containing nuclear envelope family member 3)
- SURF6 (surfeit 6)
- MED12 (mediator complex subunit 12)
- BZW2 (basic leucine zipper and W2 domains 2)
- ILF3 (interleukin enhancer binding factor 3)
- SLC20A1 (solute carrier family 20 member 1)
- CLDN12 (claudin 12)
- RPP25 (ribonuclease P/MRP subunit p25)
- PRNP (prion protein (Kanno blood group))
- SF3B1 (splicing factor 3b subunit 1)
- GLUD1 (glutamate dehydrogenase 1)
- TRMT11 (tRNA methyltransferase 11)
- SHC1 (SHC adaptor protein 1)
- FARS2 (phenylalanyl-tRNA synthetase 2, mitochondrial)
- TOMM22 (translocase of outer mitochondrial membrane 22)
- HPCAL1 (hippocalcin like 1)
- AARS2 (alanyl-tRNA synthetase 2, mitochondrial)
- NCOA2 (nuclear receptor coactivator 2)
- PRPF4 (pre-mRNA splicing tri-snRNP complex factor PRPF4)
- MMP27 (matrix metallopeptidase 27)
- WDR59 (WD repeat domain 59)
- HIBADH (3-hydroxyisobutyrate dehydrogenase)
- COLEC12 (collectin subfamily member 12)
- CRYAB (crystallin alpha B)
- DARS2 (aspartyl-tRNA synthetase 2, mitochondrial)
- RBM28 (RNA binding motif protein 28)
- MAVS (mitochondrial antiviral signaling protein)
- TNFRSF10A (TNF receptor superfamily member 10a)
- PRKDC (protein kinase, DNA-activated, catalytic subunit)
- TMX3 (thioredoxin related transmembrane protein 3)
- KMT2D (lysine methyltransferase 2D)
- SF3B2 (splicing factor 3b subunit 2)
- SSR1 (signal sequence receptor subunit 1)
- SDF4 (stromal cell derived factor 4)
- ADAR (adenosine deaminase RNA specific)
- KRT33B (keratin 33B)
- FAM184B (family with sequence similarity 184 member B)
- APOLD1 (apolipoprotein L domain containing 1)
- NMRK2 (nicotinamide riboside kinase 2)
- POLR2E (RNA polymerase II, I and III subunit E)
- NTPCR (nucleoside-triphosphatase, cancer-related)
- TUBGCP3 (tubulin gamma complex component 3)
- MLF2 (myeloid leukemia factor 2)
- RAB11B (RAB11B, member RAS oncogene family)
- CPOX (coproporphyrinogen oxidase)
- SEC61B (SEC61 translocon subunit beta)
- PEX11B (peroxisomal biogenesis factor 11 beta)
- TMEM43 (transmembrane protein 43)
- AGK (acylglycerol kinase)
- PPIG (peptidylprolyl isomerase G)
- GMEB1 (glucocorticoid modulatory element binding protein 1)
- NUCLEOLIN (nucleolin multifunctional protein)
- RBM34 (RNA binding motif protein 34)
- TOR1B (torsin family 1 member B)
- TIMP1 (TIMP metallopeptidase inhibitor 1)
- STEAP3 (STEAP3 metalloreductase)
- MBLAC2 (metallo-beta-lactamase domain containing 2)
- TTI1 (TELO2 interacting protein 1)
- ECI2 (enoyl-CoA delta isomerase 2)
- RBM8A (RNA binding motif protein 8A)
- KPNA4 (karyopherin subunit alpha 4)
- CDK5RAP3 (CDK5 regulatory subunit associated protein 3)
- PCOLCE (procollagen C-endopeptidase enhancer)
- RPL7L1 (ribosomal protein L7 like 1)
- TECPR2 (tectonin beta-propeller repeat containing 2)
- WDR26 (WD repeat domain 26)
- NUDT19 (nudix hydrolase 19)
- PWP1 (PWP1 homolog, endonuclein)
- HMGA1 (high mobility group AT-hook 1)
- PRR3 (proline rich 3)
- INTS2 (integrator complex subunit 2)
- ANLN (anillin, actin binding protein)
- MTA1 (metastasis associated 1)

Lower abundance (98):
CCDC93, DOCK10, MT-ATP6, PUS7L, FAM169A, ETS1, EIF4ENIF1, BRAP, TAMM41, BIN2, ROCK2, HIF1AN, LARP4B, UBAC1, GTF3C2, CCDC175, WRAP73, SFN, ELMO1, HYPK, STBD1, PDLIM2, RPUSD3, TLK2, HAUS6,
SDAD1, FAM3A, IFI30, INO80B, ALDH1A3, ORC6, HDAC7, ABLIM1, SH3BP1, COL7A1, TGM3, SCRN3, HERC4, PTP4A1, GPCPD1, CEP170B, GNG8, RNF103, MPI, DUSP11, PLS1, ZFAND3, RNF213, COMMD4, AGTRAP,
ATG16L1, COPRS, LYSMD2, AMOTL1, ERICH1, APPL1, SLC39A11, OR4A7P, PRKRIP1, ZNF629, ITSN1, TMEM9, RPL37, COG8, RPL36A, SLC7A1, NUDT9, MICALL1, GPC4, RAPH1, NMRAL1, PHGDH, SCEL, TBC1D20, EIF1AD,
DSP, FAM168A, SPATS2, MSRB3, SASH1, OSBPL10, CLIC2, BABAM1, NMT2, COPS7B, MRPL52, PRDX2, NFATC1, FOXRED1, TPPP, SPN, JAM3, SLC75A1, OSMR, DPH5, FARP1, ATP13A3, CCNY
